# Captax

Organism: Homo sapiens
Source: Probes & Drugs

Targets (9):
- REP: biochemical pActivity 5.76
- KDM4E (lysine demethylase 4E): biochemical pActivity 4.7
- PSMB8 (proteasome 20S subunit beta 8): covalent; biochemical pActivity 4.89
- RORC (RAR related orphan receptor C): biochemical pActivity 5.25
- ALDH1A1 (aldehyde dehydrogenase 1 family member A1): biochemical pActivity 5.0
- TPO (thyroid peroxidase): inhibitor
- CYP3A4 (cytochrome P450 family 3 subfamily A member 4): biochemical pActivity 4.5
- ALOX15 (arachidonate 15-lipoxygenase): biochemical pActivity 4.5
- HPGD (15-hydroxyprostaglandin dehydrogenase): biochemical pActivity 4.72
